# PHANQUONE

Organism: Homo sapiens
Source: DGIdb

Targets (5):
- AR (androgen receptor): DTC
- BLM (BLM RecQ like helicase): DTC
- VDR (vitamin D receptor): DTC
- POLK (DNA polymerase kappa): DTC
- USP1 (ubiquitin specific peptidase 1): DTC
